# GO0051444 negative regulation of ubiquitin protein ligase activity

Organism: Mus musculus
Source: miEAA, miRWalk GO mature

microRNAs (6):
mmu-miR-149-5p, mmu-miR-31-5p, mmu-miR-15a-5p, mmu-miR-122-5p, mmu-miR-9-5p, mmu-miR-134-5p
